Organism: Mus musculus
Source: Mouse Genome Informatics, Mammalian Phenotype annotations of single-gene genotypes

Genes whose perturbation gives this phenotype (6):
- Shroom3 (shroom family member 3): Shroom3<Gt(ROSA53)Sor>/Shroom3<Gt(ROSA53)Sor> PMID:32511952
- Mapk11 (mitogen-activated protein kinase 11): Mapk11<tm1Jsca>/Mapk11<tm1Jsca> PMID:21768366
- Abl1 (Abl proto-oncogene 1, non-receptor tyrosine kinase): Abl1<tm1Mlg>/Abl1<tm1Mlg> PMID:20080568
- Slc39a8 (solute carrier family 39 (metal ion transporter), member 8): Slc39a8<tm1.2Mrl>/Slc39a8<tm1.2Mrl> PMID:29337306
- Hdac2 (histone deacetylase 2): Hdac2<Gt(W035F03)Joe>/Hdac2<Gt(W035F03)Joe> PMID:17322895
- Chd4 (chromodomain helicase DNA binding protein 4): Chd4<em1Flc>/Chd4<em1Flc> PMID:37254794

Phenotype: increased fetal cardiomyocyte proliferation
increase in the ability of the differentiating cardiac muscle cell population to undergo expansion by cell division
Identifier: MP:0011394
Synonyms: increased cardiomyoblast proliferation; increased foetal cardiomyocyte proliferation
Parent terms: is a increased cell proliferation; is a abnormal fetal cardiomyocyte proliferation
